Gene list: pituitary gland development
Species: Homo sapiens
Database: Harmonizome dataset GO Biological Process Annotations
Description: The progression of the pituitary gland over time from its initial formation until its mature state. The pituitary gland is an endocrine gland that secretes hormones that regulate many other glands. (Gene Ontology, GO_0021983)
Link: http://amigo.geneontology.org/amigo/term/GO:0021983
Set type: biological process
Association: gene-biological process associations from curated gene annotations
Measurement: association by literature curation

Genes (27):
- BMPR1A (bone morphogenetic protein receptor type 1A)
- NOG (noggin)
- SIX3 (SIX homeobox 3)
- KDM1A (lysine demethylase 1A)
- ETS1 (ETS proto-oncogene 1, transcription factor)
- TBX19 (T-box transcription factor 19)
- CDH1 (cadherin 1)
- LHX3 (LIM homeobox 3)
- CREB1 (cAMP responsive element binding protein 1)
- MSX1 (msh homeobox 1)
- SALL1 (spalt like transcription factor 1)
- ALDH1A2 (aldehyde dehydrogenase 1 family member A2)
- RBPJ (recombination signal binding protein for immunoglobulin kappa J region)
- SOX2 (SRY-box transcription factor 2)
- NKX2-1 (NK2 homeobox 1)
- NR0B1 (nuclear receptor subfamily 0 group B member 1)
- TCF7L2 (transcription factor 7 like 2)
- PITX1 (paired like homeodomain 1)
- ISL1 (ISL LIM homeobox 1)
- FGF10 (fibroblast growth factor 10)
- PAX6 (paired box 6)
- ADCYAP1 (adenylate cyclase activating polypeptide 1)
- GATA2 (GATA binding protein 2)
- SOX3 (SRY-box transcription factor 3)
- GLI2 (GLI family zinc finger 2)
- GLI1 (GLI family zinc finger 1)
- BMP4 (bone morphogenetic protein 4)
